Organism: Homo sapiens
Source: DisGeNET, all sources
Class: Mental or Behavioral Dysfunction

Score 0.3 or more (8):
- APP (amyloid beta precursor protein)
- MAPT (microtubule associated protein tau)
- CP (ceruloplasmin)
- DNMT1 (DNA methyltransferase 1)
- GRN (granulin precursor)
- SLC6A3 (solute carrier family 6 member 3)
- SLC9A8 (solute carrier family 9 member A8)
- TREM2 (triggering receptor expressed on myeloid cells 2)

Score below 0.1, mostly text-mined (10):
ITM2B PSEN1 SERPINI1 PRNP IDE SERPINA1 PROS2P PSEN2 SNCA C9orf72

Disease: Familial Dementia
UMLS: C0751071
